Signature: PAH
Species: Homo sapiens
Database: PTMsigDB
Category: disease-associated sites curated by PhosphoSitePlus

Proteins with sites that go up (3):
- IKZF3 (IKAROS family zinc finger 3): S378 up; PMID 34966541
- MFN2 (mitofusin 2): S442 up; PMID 34275172
- PDHA1 (pyruvate dehydrogenase E1 subunit alpha 1): S293 up; PMID 29070699

Proteins with sites that go down (1):
- P0DMV8: S631 down

Proteins with sites that go both ways (1):
- CAPN2 (calpain 2): S50 up; S369 down; PMID 26248159
